Organism: Mus musculus
Source: miEAA, miRWalk GO mature

microRNAs (7):
- mmu-miR-362-5p
- mmu-miR-301b-3p
- mmu-miR-9-5p
- mmu-miR-149-5p
- mmu-miR-181a-5p
- mmu-miR-19b-3p
- mmu-miR-34b-5p

microRNA set: GO0006081 cellular aldehyde metabolic process
